Organism: Mus musculus
Source: miEAA, GO Annotations indirect mature

microRNAs (6):
mmu-miR-136-5p, mmu-miR-149-5p, mmu-miR-15a-5p, mmu-miR-17-5p, mmu-miR-30e-5p, mmu-miR-5101

microRNA set: regulation of sequestering of zinc ion (GO:0061088)
